CRYBG1 (Homo sapiens): relations recorded in curated interaction databases

CRYBG1 interacts with AGPAT1 (BioGRID) [PMID 33961781]; ANXA9 (BioGRID) [PMID 33961781]; BMI1 (IntAct) [PMID 34316702]; C18orf21 (BioGRID) [PMID 33961781]; CAPZA2 (BioGRID) [PMID 33961781]; CCR1 (BioGRID) [PMID 33961781]; CD44 (IntAct/BioGRID) [PMID 26496610]; CDH1 (BioGRID) [PMID 25468996]; CDK15 (IntAct/BioGRID) [PMID 28514442, 33961781]; CSGALNACT1 (BioGRID) [PMID 33961781]; CTBP1 (IntAct) [PMID 31041561]; CUL3 (IntAct/BioGRID) [PMID 21145461]; CXorf66 (BioGRID) [PMID 33961781]; DBNL (BioGRID) [PMID 35831314]; DEFB114 (BioGRID) [PMID 33961781]; ERBB2 (BioGRID) [PMID 33961781]; ESR1 (IntAct/BioGRID) [PMID 31527615]; ESR2 (BioGRID) [PMID 29509190]; EZH2 (BioGRID) [PMID 27634302]; FBXL4 (IntAct/BioGRID) [PMID 28514442, 33961781]; FBXO3 (BioGRID) [PMID 33961781]; FOS (BioGRID) [PMID 33961781]; FOXD4L6 (BioGRID) [PMID 33961781]; G3BP1 (BioGRID) [PMID 35831314]; GOT1 (BioGRID) [PMID 33961781].
CRYBG1 interacts with GSK3A (IntAct/BioGRID) [PMID 26496610]; H2BC21 (IntAct/BioGRID) [PMID 30021884]; HIPK3 (BIND) [PMID 15231748]; HNRNPK (IntAct/BioGRID) [PMID 30021884]; IL31RA (IntAct/BioGRID) [PMID 28514442, 33961781]; INA (BioGRID) [PMID 33961781]; IQUB (BioGRID) [PMID 33961781]; ISCA2 (BioGRID) [PMID 33961781]; KDELR2 (BioGRID) [PMID 33961781]; KIFAP3 (IntAct/BioGRID) [PMID 26496610]; KRT18 (BioGRID) [PMID 34079125]; KRT8 (BioGRID) [PMID 34079125]; LAIR2 (BioGRID) [PMID 33961781]; LRRC31 (BioGRID) [PMID 33005030]; MBNL1 (BioGRID) [PMID 33961781]; MRPL38 (IntAct/BioGRID) [PMID 28514442, 33961781]; NEFL (BioGRID) [PMID 33961781]; NEFM (BioGRID) [PMID 33961781, 34079125]; NHLRC2 (BioGRID) [PMID 30397336]; NPSR1 (BioGRID) [PMID 33961781]; NR2C2 (BioGRID) [PMID 30463901]; PEMT (BioGRID) [PMID 33961781]; PHF11 (BioGRID) [PMID 33961781]; PIGT (BioGRID) [PMID 33961781]; PIK3CA (IntAct) [PMID 34591642].
CRYBG1 interacts with PLD5 (BioGRID) [PMID 33961781]; PPP2CA (BioGRID) [PMID 33961781]; PPP2R5A (BioGRID) [PMID 33961781]; PPP2R5B (BioGRID) [PMID 33961781]; PPP2R5E (BioGRID) [PMID 33961781]; PTDSS1 (BioGRID) [PMID 33961781]; PYHIN1 (IntAct/BioGRID) [PMID 26186194, 28514442, 33961781]; RAC3 (BioGRID) [PMID 31871319]; RNF115 (BioGRID) [PMID 33961781]; RPL10 (BioGRID) [PMID 33961781]; SARAF (BioGRID) [PMID 33961781]; SGIP1 (BioGRID) [PMID 33961781]; SIX2 (BioGRID) [PMID 33961781]; SOCS7 (BioGRID) [PMID 33961781]; SOST (BioGRID) [PMID 33961781]; SPARCL1 (BioGRID) [PMID 33961781]; SSUH2 (BioGRID) [PMID 33961781]; STX17 (BioGRID) [PMID 33961781]; TBC1D22B (IntAct/BioGRID) [PMID 28514442, 33961781]; TMEM35B (BioGRID) [PMID 33961781]; VIM (BioGRID) [PMID 34079125]; XPO1 (BioGRID) [PMID 26673895]; ZBTB18 (IntAct) [PMID 35800763]; ZMAT4 (BioGRID) [PMID 33961781]; ZNF829 (IntAct/BioGRID) [PMID 26186194, 28514442, 33961781].